Organism: Homo sapiens
Source: Gene Ontology annotations
Aspect: biological process
Evidence codes: IBA biological aspect of ancestor

Genes annotated directly (1):
- DUSP6 (dual specificity phosphatase 6): involved in, IBA

Further genes annotated to more specific terms (59):
- GSK3A (glycogen synthase kinase 3 alpha)
- NOG (noggin)
- YY1 (YY1 transcription factor)
- TBX20 (T-box transcription factor 20)
- CDK1 (cyclin dependent kinase 1)
- BMPR1A (bone morphogenetic protein receptor type 1A)
- CTDP1 (CTD phosphatase 1)
- G6PD (glucose-6-phosphate dehydrogenase)
- RGS2 (regulator of G protein signaling 2)
- TGFBR3
- GLI1 (GLI family zinc finger 1)
- PROX1 (prospero homeobox 1)
- VGLL4 (vestigial like family member 4)
- TBX2 (T-box transcription factor 2)
- ERBB4 (erb-b2 receptor tyrosine kinase 4)
- FOXP1 (forkhead box P1)
- MIR199B (microRNA 199b)
- WT1 (WT1 transcription factor)
- MIR25 (microRNA 25)
- YAP1 (Yes1 associated transcriptional regulator)
- AKAP6 (A-kinase anchoring protein 6)
- MIR200B (microRNA 200b)
- ACACB (acetyl-CoA carboxylase beta)
- IGF1
- MIR509-1 (microRNA 509-1)
- CCNB1 (cyclin B1)
- MIR199A1 (microRNA 199a-1)
- MIR17HG (miR-17-92a-1 cluster host gene)
- PAK1 (p21 (RAC1) activated kinase 1)
- PPARA (peroxisome proliferator activated receptor alpha)
- RGS4 (regulator of G protein signaling 4)
- TP73 (tumor protein p73)
- RBP4 (retinol binding protein 4)
- EDN1 (endothelin 1)
- MIR1-1 (microRNA 1-1)
- MIR590 (microRNA 590)
- MIR548C (microRNA 548c)
- MIR204 (microRNA 204)
- BASP1 (brain abundant membrane attached signal protein 1)
- PIM1 (Pim-1 proto-oncogene, serine/threonine kinase)
- RUNX1 (RUNX family transcription factor 1)
- MIR208A (microRNA 208a)
- MIR222 (microRNA 222)
- TGFBR1
- NRG1 (neuregulin 1)
- TBX5 (T-box transcription factor 5)
- FGFR2
- MEF2C (myocyte enhancer factor 2C)
- CAV3 (caveolin 3)
- FGF2
- BMP10 (bone morphogenetic protein 10)
- TOMM70 (translocase of outer mitochondrial membrane 70)
- RBPJ (recombination signal binding protein for immunoglobulin kappa J region)
- NOTCH1 (notch receptor 1)
- MIR873 (microRNA 873)
- MIR19A (microRNA 19a)
- MIR19B1 (microRNA 19b-1)
- KCNK2 (potassium two pore domain channel subfamily K member 2)
- ZFPM2 (zinc finger protein, FOG family member 2)

GO term: regulation of heart growth
Any process that modulates the rate or extent of heart growth. Heart growth is the increase in size or mass of the heart.
Identifier: GO:0060420
Parent terms: is a regulation of organ growth; is a regulation of multicellular organismal development
Regulates: regulates heart growth
Child terms with annotated genes: regulation of cardiac muscle tissue growth (55); positive regulation of heart growth (35); negative regulation of heart growth (24)
